Gene list: regulation of muscle adaptation
Species: Homo sapiens
Database: Harmonizome dataset GO Biological Process Annotations 2015
Description: Any process that modulates the frequency, rate or extent of muscle adaptation. (Gene Ontology, GO_0043502)
Link: http://amigo.geneontology.org/amigo/term/GO:0043502
Set type: biological process

Genes (37):
LMCD1 GSK3A CAMK2D IL6ST SLC9A1 GTF2IRD1 PPP3CA PI16 RGS2 CAV3 AKAP6 ATP2B4 CAMK2B TRPC3 IGF1 GSK3B MLIP CAMK2G P2RX4 GLRX3 AGT PRKCA ADRB1 AIF1 MYOG
PDE5A OGA MTPN COL14A1 AKAP13 GTF2I BMP10 KLF4 EDN1 CMYA5 NOS3 ADK
